Gene set: hsa-miR-4540
Species: Homo sapiens
Database: Harmonizome dataset TargetScan Predicted Nonconserved microRNA Targets
Link: http://www.targetscan.org/cgi-bin/targetscan/vert_70/targetscan.cgi?mirg=hsa-miR-4540
Set type: microRNA
Association: target gene-microRNA associations predicted using nonconserved miRNA seed sequences
Measurement: association by computational motif search

Genes (176):
FBN2 TMIGD1 NT5DC1 MAP2K3 RNF149 LCE1C ACADSB NIPAL2 ABHD3 MANEA RPA4 MBOAT7 STK17A UBLCP1 PTER MCMDC2 PARG ZC3H6 DSG1 CSNK1G1 GAREM2 MDN1 PHAX EEF1E1 POC1B
NNT NADK2 DBF4 ZNF133 WDR33 PRKACB CYTL1 PPARD DNA2 KRTAP9-9 C8orf48 IYD HOXC5 YWHAQ CAPN2 CXCL16 VGLL3 GGA2 COX11 RAD17 CFAP69 TNFRSF11B STIL TMEM230 KMO
GALNT6 RBMS2 TXNDC9 NXPH2 LANCL1 CDO1 SAYSD1 ABCB5 RNASE11 TMCO1 POU4F2 ZNF267 H2BC18 LMLN GPC3 PNP SH2B3 MGAT5B PTPRM EIF5AL1 PGAP2 OR7D2 ELK4 PRR16 DYNAP
OR51E2 NAGS MEP1A ZNF502 POLR1F TM4SF18 MYLK ABCC2 HECTD2 KCNMB1 SAMD5 PTGFR DIRAS2 HSDL2 TGFBR3 ABITRAM FIGNL1 RPRD1B SF3A3 RBM20 NR3C1 TYW3 HMGA2 MOSPD1 KPNA6
PRPF38A CNOT6L EPM2A RAB9B NSMAF LDAF1 TSPAN11 TMEM40 RAD51B ADD2 TFPI2 POLD3 ADH6 SHC3 ABI1 CAPN14 FADS6 HPF1 CEP170 PARPBP PIEZO2 MECOM NXT2 RBMXL1 EPHA7
STXBP1 PM20D1 RAB3C COL24A1 NLRP11 NECAP1 MTM1 SEC62 RBM27 TCAIM PAXX TMEM196 L3MBTL3 HNRNPDL PSMA5 GALNT12 MREG RBMXL3 GABRB2 RBMXL2 LURAP1 VGLL4 CILK1 DNAJC25 DOCK8-AS1
C2orf69 COMMD2 TLL2 METTL8 ORC5 HNF1A PPP1R1B CCR9 HSD17B11 APLP2 C6orf62 RRS1 GEMIN5 HEY2 STOM ABCA13 CHMP2B FGD4 OCRL TRIM10 ZC3HC1 SGCD TRAK1 NKD1 TEX2
ZNF561-AS1
